# Infant, Extremely Low Birth Weight

Organism: Homo sapiens
Source: DisGeNET, all sources
Class: Disease or Syndrome

Score below 0.1, mostly text-mined (15):
ALB, DEFB4A, DRD4, FANCC, GSTP1, IGFBP1, IL6, PRPH2, SOD3, TST, PHOX2B, NOD1, CPAP, SF3B2, DEFB4B

UMLS: C0456065
